Organism: Mus musculus
Source: miEAA, GO Annotations indirect mature

microRNAs (17):
mmu-let-7i-5p, mmu-miR-142a-3p, mmu-miR-146a-5p, mmu-miR-151-5p, mmu-miR-181b-5p, mmu-miR-204-5p, mmu-miR-211-5p, mmu-miR-223-3p, mmu-miR-410-5p, mmu-miR-466d-5p, mmu-miR-466i-5p, mmu-miR-466k, mmu-miR-466l-5p, mmu-miR-653-5p, mmu-miR-7a-5p, mmu-miR-7b-5p, mmu-miR-98-5p

microRNA set: positive regulation of T-helper 2 cell differentiation (GO:0045630)
